RP2-related retinopathy
Homo sapiens, GenCC gene-disease validity submissions

Identifier: MONDO:0100442

Genes (1):
- RP2 (RP2 activator of ARL3 GTPase): definitive (x-linked, ClinGen) PMID:9697692 PMID:10090907
